Organism: Homo sapiens
Source: Harmonizome dataset DGIdb Drug Targets 2026
Set type: drug
Association: protein-drug associations by data aggregation and curation
Measurement: association by data aggregation

Genes (9):
- GPR63 (G protein-coupled receptor 63)
- GPR3 (G protein-coupled receptor 3)
- P2RY10 (P2Y receptor family member 10)
- GPR12 (G protein-coupled receptor 12)
- S1PR2 (sphingosine-1-phosphate receptor 2)
- S1PR3 (sphingosine-1-phosphate receptor 3)
- S1PR5 (sphingosine-1-phosphate receptor 5)
- S1PR4 (sphingosine-1-phosphate receptor 4)
- S1PR1 (sphingosine-1-phosphate receptor 1)

Set: SPHINGOSINE 1-PHOSPHATE
A phosphosphingolipid that consists of sphingosine having a phospho group attached at position 1 (Chemical Entities of Biological Interest Ontology, CHEBI_37550)
Link: https://dgidb.org/results?searchType=drug&searchTerms=SPHINGOSINE 1-PHOSPHATE
